# negative regulation of steroid biosynthetic process

Organism: Rattus norvegicus
Source: Gene Ontology annotations
Aspect: biological process
Evidence codes: IMP mutant phenotype; ISO sequence orthology; ISS sequence or structural similarity

Any process that decreases the frequency, rate or extent of the chemical reactions and pathways resulting in the formation of steroids, compounds with a 1,2,cyclopentanoperhydrophenanthrene nucleus.

Genes annotated directly (7):
- Bmp2 (bone morphogenetic protein 2): involved in, ISO
- Bmp5 (bone morphogenetic protein 5): involved in, ISO
- Hrh1 (histamine receptor H 1): involved in, IMP PMID:15917347
- Insig1 (insulin induced gene 1): acts upstream of or within, ISO
- Insig2 (insulin induced gene 2): acts upstream of or within, ISO
- Nr0b1 (nuclear receptor subfamily 0, group B, member 1): acts upstream of, ISS; ISO
- Wnt4 (Wnt family member 4): involved in, ISO

Further genes annotated to more specific terms (30):
Mir98, Rest, Erlin1, Idi2, Gfi1, Idi2-ps1, Mir33, LOC134482631, Dkkl1, Snai1, Prl, Snai2, Nfkb1, Chlsn, Pde8b, Malrd1, Fgf19, LOC134482635, Atp1a1, LOC134482634, Mir185, Apoe, Marchf6, Fancd2os, LOC134484812,
Mir342, Erlin2, Prox1, Ggcx, Dkk3

Identifier: GO:0010894
Parent terms: is a negative regulation of steroid metabolic process; is a regulation of steroid biosynthetic process; is a negative regulation of lipid biosynthetic process
Regulates: negatively regulates steroid biosynthetic process
Child terms with annotated genes: negative regulation of vitamin D biosynthetic process (4); negative regulation of bile acid biosynthetic process (4); negative regulation of steroid hormone biosynthetic process (6); negative regulation of sterol biosynthetic process (15); negative regulation of estrogen biosynthetic process (1); negative regulation of androgen biosynthetic process (1); negative regulation of progesterone biosynthetic process (1); negative regulation of testosterone biosynthetic process (4)
